# Neutropenia chronic familial

Organism: Homo sapiens
Source: Enrichr library Rare Diseases GeneRIF Gene Lists
Set type: genes associated with a disease
Resource: https://www.ncbi.nlm.nih.gov/gene/about-generif

Genes (14):
USB1, IL6, IL1B, TTC7A, TPP2, CXCL12, IL1A, MCL1, CAMP, IL1RN, TAFAZZIN, GATA2, TNF, WAS
